GO term: thyroid hormone receptor signaling pathway
Species: Sus scrofa
Database: Gene Ontology annotations
Description: A nuclear receptor-mediated signaling pathway initiated by a thyroid hormone  binding to an intracellular receptor of the nuclear receptor protein family, and ending with regulation of a downstream cellular process, e.g. transcription.
Identifier: GO:0002154
Synonyms: thyroid hormone mediated signalling pathway
Parent terms: is a hormone-mediated signaling pathway; is a nuclear receptor-mediated signaling pathway
Aspect: biological process
Evidence codes: IBA biological aspect of ancestor; IEA electronic annotation; ISS sequence or structural similarity

Genes annotated directly (3):
- MED1 (mediator complex subunit 1): involved in, ISS; IEA
- THRA (thyroid hormone receptor alpha): involved in, IBA
- THRB (thyroid hormone receptor beta): involved in, IBA
